forebrain (part 1 of 3)
Mus musculus, Alliance of Genome Resources curated wild-type expression

Identifier: EMAPA:16895
Parent terms: part of brain
Child terms with annotated genes: diencephalon (6016); telencephalon (8752); forebrain marginal layer (4); forebrain ventricular layer (3219); forebrain vascular element (42); interventricular foramen (4); forebrain roof plate (162)
Aspect: anatomical structure
Further genes annotated only to more specific terms: 8096

Genes expressed here (1169):
- Mapre1: (TS20, immunohistochemistry) PMID:33414275
- Comt: (TS28, RT-PCR) PMID:14614146; (TS17, immunohistochemistry) PMID:14614146; 1 more
- Kif21a: (TS21, immunohistochemistry) PMID:22465342
- Mir125b-1: (TS28, northern) PMID:15845075; (TS27, northern) PMID:15845075
- Lrrc4b: (TS17, RNA in situ) PMID:18848646
- Spry4: (TS17, RNA in situ) PMID:10498682
- Kmt5b: (TS22, RNA in situ) PMID:36897941; (TS23, RNA in situ) PMID:36897941; 4 more
- Atf7ip: (TS22, RNA in situ) PMID:10777215; (TS24, RNA in situ) PMID:10777215
- Gprin1: (TS28, RNA in situ) PMID:18729205; (TS27, RNA in situ) PMID:18729205
- Pld2: (TS19, RNA in situ) PMID:9307024
- Flywch1: (TS23, RNA in situ) PMID:21267068
- Arnt: (TS22, RNA in situ) PMID:8589438; (TS22, immunohistochemistry) PMID:8589438; 4 more
- Ercc6l: (TS17, RNA in situ) PMID:15917148
- Ess2: (TS17, RT-PCR) PMID:14614146; (TS28, RT-PCR) PMID:14614146
- Lrig1: (TS17, RNA in situ) PMID:18848646
- Bysl: (TS21, RT-PCR) PMID:40577453
- Gli1: (TS17, RNA in situ) PMID:9152005; (TS17, RNA in situ) PMID:34698766; 3 more
- Rimkla: (TS28, northern) PMID:21454531
- Lama1: (TS22, RT-PCR) PMID:23472759; (TS24, RT-PCR) PMID:23472759; 3 more
- Sall2: (TS17, RNA in situ) PMID:18818376
- Stmn1: (TS28, RNA in situ) PMID:15226823
- Nefm: (TS27, immunohistochemistry) PMID:16691566; (TS26, immunohistochemistry) PMID:22923088; 2 more
- Nedd9: (TS21, RNA in situ) PMID:15890332; (TS17, western) PMID:18282814
- Cntnap2: (TS23, RNA in situ) PMID:21267068
- Epha7: (TS27, immunohistochemistry) PMID:10640695; (TS19, RNA in situ) PMID:8541219; 2 more
- Ggt7 (gamma-glutamyltransferase 7): (TS23, RNA in situ) PMID:21267068
- Kdm6b: (TS24, RT-PCR) PMID:23103168; (TS25, immunohistochemistry) PMID:26655900; 1 more
- Ptma: (TS17, RNA in situ) PMID:7851522
- Slc38a5: (TS23, RNA in situ) PMID:21267068
- Adcy7: (TS28, northern) PMID:9060410
- E2f6: (TS17, RT-PCR) PMID:14614146; (TS17, RNA in situ) PMID:14614146; 1 more
- Sgo1: (TS20, knock-in reporter) PMID:28465207; (TS17, knock-in reporter) PMID:28465207
- Pik3r1: (TS28, RNA in situ) PMID:15226823
- Cbll1: (TS21, RT-PCR) PMID:40577453; (TS21, western) PMID:40577453
- Grin2a: (TS26, western) PMID:12588844
- Septin3 (septin 3): (TS21, RNA in situ) PMID:10446280; (TS17, RNA in situ) PMID:10446280
- Rps6: (TS20, western) PMID:28341829
- Duxbl1: (TS23, RNA in situ) PMID:21267068
- Trp53inp2: (TS22, RNA in situ) PMID:17238154; (TS17, RNA in situ) PMID:17238154; 3 more
- Fgf17: (TS17, RNA in situ) PMID:22923088; (TS17, RNA in situ) PMID:23643382; 1 more
- Gnb1l: (TS17, RNA in situ) PMID:14614146; (TS17, RT-PCR) PMID:14614146; 1 more
- Tbr1: (TS20, RNA in situ) PMID:23307637; (TS22, RNA in situ) PMID:10342446
- Atp9b: (TS28, RNA in situ) PMID:11015572
- Hif1a: (TS24, RNA in situ) PMID:15226823
- Ago2: (TS22, RNA in situ) PMID:16036130
- Eif4ebp1 (eukaryotic translation initiation factor 4E binding protein 1): (TS22, RT-PCR) PMID:39747033
- Rbfox1: (TS19, RNA in situ) PMID:21346316; (TS22, RNA in situ) PMID:21122108
- Lnx2: (TS23, RNA in situ) PMID:11922143; (TS22, RNA in situ) PMID:11922143; 1 more
- Aire: (TS22, RNA in situ) PMID:12466854
- Spon1: (TS26, RNA in situ) PMID:10409509; (TS22, RNA in situ) PMID:10409509
- Pigp: (TS19, RNA in situ) PMID:31232685
- Chl1: (TS22, immunohistochemistry) PMID:29099309; (TS27, immunohistochemistry) PMID:29099309; 6 more
- Mir128-1: (TS27, northern) PMID:15845075; (TS28, northern) PMID:15845075
- Msi1: (TS26, RT-PCR) PMID:38981622
- Lingo4: (TS17, RNA in situ) PMID:18848646
- Dync1i2 (dynein cytoplasmic 1 intermediate chain 2): (TS19, RNA in situ) PMID:10049579
- Lrrn3: (TS17, RNA in situ) PMID:18848646
- Crkl: (TS17, RT-PCR) PMID:14614146; (TS28, RT-PCR) PMID:14614146
- Mir29c: (TS27, northern) PMID:15845075; (TS28, northern) PMID:15845075
- Satb1: (TS26, immunohistochemistry) PMID:22623674; (TS25, immunohistochemistry) PMID:22623674; 1 more
- Suv39h1: (TS22, RNA in situ) PMID:21122108
- Hspb8: (TS21, RNA in situ) PMID:22213583; (TS19, RNA in situ) PMID:22213583
- Camk2n1: (TS21, RNA in situ) PMID:20693275
- Wnt11: (TS19, RNA in situ) PMID:18364260
- Prox1: (TS20, RT-PCR) PMID:26138486; (TS28, immunohistochemistry) PMID:40577453; 2 more
- Six3os1 (SIX homeobox 3, opposite strand 1): (TS17, RNA in situ) PMID:17084678; (TS24, RNA in situ) PMID:15226823; 1 more
- Adcy8: (TS28, RNA in situ) PMID:15844169; (TS27, RNA in situ) PMID:15844169
- Slc17a6: (TS21, RNA in situ) PMID:17651422
- Palm: (TS27, RT-PCR) PMID:15969763
- Slc22a4: (TS23, RNA in situ) PMID:21267068
- Btg3: (TS22, RNA in situ) PMID:12466854; (TS25, RNA in situ) PMID:22623674
- Kat6a: (TS22, RNA in situ) PMID:21122108
- Calb2: (TS19, immunohistochemistry) PMID:16957084; (TS20, immunohistochemistry) PMID:16957084; 3 more
- Mir9-2hg: (TS24, RNA in situ) PMID:25209608
- Mtmr2: (TS24, RNA in situ) PMID:12045210
- Lzts1: (TS19, RNA in situ) PMID:21949185; (TS20, RNA in situ) PMID:21949185
- Lifr: (TS19, immunohistochemistry) PMID:17179859
- Hlx: (TS20, RNase protection) PMID:1672660
- Kcnh2 (potassium voltage-gated channel, subfamily H (eag-related), member 2): (TS28, RNase protection) PMID:14643686; (TS21, RNA in situ) PMID:14643686
- Tgfb3: (TS21, RT-PCR) PMID:27224923
- Map1lc3b: (TS19, RNA in situ) PMID:18069693; (TS20, RNA in situ) PMID:18069693
- Igfbp2: (TS21, RT-PCR) PMID:27224923; (TS21, RNA in situ) PMID:10926090
- Htr4 (5 hydroxytryptamine (serotonin) receptor 4): (TS25, immunohistochemistry) PMID:19998416; (TS23, immunohistochemistry) PMID:19998416
- Mbp: (TS23, RNA in situ) PMID:9736652
- Nwd1: (TS28, immunohistochemistry) PMID:30004576
- St3gal3: (TS23, RNA in situ) PMID:10403125
- Ifngr2: (TS22, RNA in situ) PMID:12466854
- Mthfd1l: (TS21, RNA in situ) PMID:19948730; (TS20, RNA in situ) PMID:19948730; 2 more
- Smarcc2 (SWI/SNF related BAF chromatin remodeling complex subunit C2): (TS25, immunohistochemistry) PMID:26655900
- Nkx6-2: (TS17, RNA in situ) PMID:20549744
- Olig1: (TS20, RNA in situ) PMID:11493571; (TS17, RNA in situ) PMID:10719888
- Cldn5: (TS28, RT-PCR) PMID:14614146; (TS17, RT-PCR) PMID:14614146
- Mir130b: (TS17, RNA in situ) PMID:20558326
- Atoh8: (TS17, RNA in situ) PMID:25578518
- Atp8a1: (TS28, RNA in situ) PMID:11015572
- Bcat1: (TS24, RNA in situ) PMID:17150414; (TS22, RNA in situ) PMID:17150414; 1 more
- Pwp2 (PWP2 periodic tryptophan protein homolog (yeast)): (TS22, RNA in situ) PMID:12466854
- Itsn1 (intersectin 1 (SH3 domain protein 1A)): (TS22, RNA in situ) PMID:12466854
- Vamp2: (TS23, western) PMID:30542508; (TS28, western) PMID:30542508
- Tle6: (TS23, western) PMID:16314515; (TS22, RNA in situ) PMID:16314515
- Lrig3: (TS17, RNA in situ) PMID:18848646
- Pkd2 (polycystin 2, transient receptor potential cation channel): (TS19, RNA in situ) PMID:10781953
- Hs2st1: (TS22, RT-PCR) PMID:12460940; (TS20, RT-PCR) PMID:12460940
- Kcnc1: (TS28, western) PMID:21912965
- Gipc1: (TS27, western) PMID:10318831; (TS28, northern) PMID:10318831; 1 more
- Get1: (TS22, RNA in situ) PMID:12466854
- Asns: (TS22, RT-PCR) PMID:39747033
- Mir495: (TS23, RT-PCR) PMID:24614228; (TS27, RT-PCR) PMID:24614228; 2 more
- Ephb2 (Eph receptor B2): (TS17, knock-in reporter) PMID:15804564; (TS17, RNA in situ) PMID:15804564
- Vegfa: (TS20, RT-PCR) PMID:26646502; (TS26, RT-PCR) PMID:26646502; 3 more
- Rbm3 (RNA binding motif (RNP1, RRM) protein 3): (TS26, RT-PCR) PMID:38981622
- Htr1a: (TS20, RT-PCR) PMID:18499474
- Rr563: (TS21, RNA in situ) PMID:11874916
- Eif2s1: (TS26, western) PMID:38981622
- Atp1b1: (TS23, RNA in situ) PMID:21267068
- Firre: (TS17, RNA in situ) PMID:31723143
- Spg7: (TS24, RNA in situ) PMID:15226823
- Tyms: (TS20, knock-in reporter) PMID:24194600
- Mef2c: (TS23, immunohistochemistry) PMID:9188042; (TS19, RNA in situ) PMID:9188042; 2 more
- Ror2: (TS17, RNA in situ) PMID:11429290; (TS17, RNA in situ) PMID:14745966; 2 more
- Tgfb1: (TS21, RT-PCR) PMID:27224923
- Syp: (TS26, western) PMID:12588844; (TS28, western) PMID:15862624
- Six6: (TS17, RNA in situ) PMID:10381579
- Lrrc24: (TS17, RNA in situ) PMID:18848646
- Pfkl: (TS22, RNA in situ) PMID:12466854
- Cd44: (TS17, immunohistochemistry) PMID:7507029
- Mir26a-2 (microRNA 26a-2): (TS27, northern) PMID:15845075; (TS28, northern) PMID:15845075
- Fgf15: (TS17, RNA in situ) PMID:12915315; (TS22, RNA in situ) PMID:16123981; 1 more
- Cbx8: (TS21, RNA in situ) PMID:16786585
- Gpr55: (TS24, immunohistochemistry) PMID:25030704
- Hoxa13: (TS17, RT-PCR) PMID:14614146
- Slc25a13: (TS21, RNA in situ) PMID:10610724
- Cbx7: (TS21, RNA in situ) PMID:16786585
- Dgkq: (TS17, immunohistochemistry) PMID:24079595; (TS19, immunohistochemistry) PMID:24079595
- Gabpa: (TS22, RNA in situ) PMID:12466854
- Cited2: (TS17, RNA in situ) PMID:19598128
- Mir124a-3 (microRNA 124a-3): (TS28, northern) PMID:15845075; (TS27, northern) PMID:15845075
- Hunk: (TS22, RNA in situ) PMID:12466854
- Znrd2: (TS28, northern) PMID:10512749; (TS24, northern) PMID:10512749; 1 more
- Fyn: (TS19, immunohistochemistry); (TS17, immunohistochemistry); 1 more
- Cbx2: (TS21, RNA in situ) PMID:16786585
- Flna: (TS24, western) PMID:17145501; (TS23, western) PMID:17145501; 1 more
- Pde4d: (TS20, RNA in situ) PMID:24220334; (TS23, RNA in situ) PMID:24220334; 1 more
- Mir26b: (TS27, northern) PMID:15845075; (TS28, northern) PMID:15845075
- Slc12a5: (TS25, western) PMID:36497119; (TS25, RT-PCR) PMID:36497119; 2 more
- Apc2: (TS26, RT-PCR) PMID:38981622
- Hc: (TS17, RNA in situ) PMID:23420882
- Gpsm2: (TS20, RNA in situ) PMID:12571286
- Mcl1: (TS20, western) PMID:33959612
- Ifnar2: (TS22, RNA in situ) PMID:12466854
- Hmox1: (TS26, immunohistochemistry) PMID:37480265
- Olfm1: (TS20, RNA in situ) PMID:15927402; (TS17, RNA in situ) PMID:15927402
- Lpar1: (TS20, RNA in situ) PMID:18924241
- Vldlr (very low density lipoprotein receptor): (TS28, western) PMID:19393635; (TS28, RNase protection) PMID:19393635
- Gria2: (TS26, western) PMID:12588844
- Pdgfra: (TS24, western) PMID:8011581; (TS26, RNA in situ) PMID:11955448; 13 more
- Shox2: (TS20, RNA in situ) PMID:9371788
- Nrp2: (TS26, RNA in situ) PMID:17259176; (TS24, immunohistochemistry) PMID:17259176; 4 more
- Rgs12: (TS17, immunohistochemistry) PMID:16145674
- Zfp870: (TS23, RNA in situ) PMID:21267068
- Syngap1: (TS24, RT-PCR) PMID:36917980; (TS26, RT-PCR) PMID:36917980; 3 more
- Mycn: (TS21, knock-in reporter) PMID:24397388
- Casp3: (TS17, RNA in situ) PMID:9804900; (TS21, immunohistochemistry) PMID:40577453; 9 more
- Rps20: (TS21, western) PMID:40577453
- Slx9: (TS22, RNA in situ) PMID:12466854
- Epha6: (TS23, RNA in situ) PMID:21267068
- Fam3c: (TS28, immunohistochemistry) PMID:27256505
- Ube2g2 (ubiquitin-conjugating enzyme E2G 2): (TS22, RNA in situ) PMID:12466854
- Map3k7: (TS18, immunohistochemistry) PMID:12711537
- Tgfbr3: (TS21, RT-PCR) PMID:27224923
- Mir496a: (TS27, RT-PCR) PMID:24614228; (TS23, RT-PCR) PMID:24614228; 2 more
- Nkx2-2: (TS19, RNA in situ) PMID:8575293; (TS17, RNA in situ) PMID:8575293
- Nr2f1: (TS21, RNA in situ) PMID:22623663; (TS22, RNA in situ) PMID:7947324; 2 more
- Gad2 (glutamic acid decarboxylase 2): (TS20, RNA in situ) PMID:10931484
- Bdnf: (TS26, northern) PMID:12588844
- Efhd2: (TS23, RNA in situ) PMID:21267068; (TS28, knock-in reporter) PMID:25133820
- Neo1: (TS22, immunohistochemistry) PMID:17604699
- Spatc1l: (TS22, RNA in situ) PMID:12466854
- Pidd1 (p53 induced death domain protein 1): (TS23, RNA in situ) PMID:21267068
- Mir29b-1: (TS28, northern) PMID:15845075; (TS27, northern) PMID:15845075
- Spry1: (TS19, RNA in situ) PMID:10498682
- Vps26c (VPS26 endosomal protein sorting factor C): (TS22, RNA in situ) PMID:12466854
- Dlat: (TS22, RT-PCR) PMID:39747033
- Larp7: (TS22, RNA in situ) PMID:20568244
- Sema6c: (TS24, immunohistochemistry) PMID:17029982; (TS27, western) PMID:17029982; 1 more
- Dync1h1: (TS23, RNA in situ) PMID:21267068
- Trpm2: (TS22, RNA in situ) PMID:12466854
- Mab21l2: (TS28, northern) PMID:10556287
- Derl3: (TS23, knock-in reporter) PMID:11422294; (TS19, RNA in situ) PMID:11422294; 5 more
- Id2: (TS22, RNA in situ) PMID:7637581
- Tenm4: (TS17, RNA in situ) PMID:16919471
- Pcmtd1: (TS23, RNA in situ) PMID:21267068
- Tspan5: (TS22, RNA in situ) PMID:11472858; (TS24, RNA in situ) PMID:11472858
- Mirg: (TS21, RNA in situ) PMID:22033866
- Shq1: (TS21, RT-PCR) PMID:40577453; (TS21, western) PMID:40577453
- Cep20: (TS17, knock-in reporter) PMID:33686659
- Hap1: (TS23, RNA in situ) PMID:21267068
- Lancl2: (TS23, RNA in situ) PMID:21267068
- Dgkd: (TS28, RT-PCR) PMID:17357084; (TS20, RNA in situ) PMID:17357084
- Nsun7: (TS17, RNA in situ) PMID:23816522
- Mir9-3 (microRNA 9-3): (TS28, northern) PMID:15845075; (TS17, RNA in situ) PMID:16369549; 1 more
- Fam89b: (TS24, northern) PMID:10512749; (TS28, northern) PMID:10512749; 1 more
- Emp1: (TS23, immunohistochemistry) PMID:10521561
- Prom1: (TS20, immunohistochemistry) PMID:17283184; (TS17, immunohistochemistry) PMID:17283184; 1 more
- Ptpra: (TS17, RNA in situ) PMID:8887319; (TS19, RNA in situ) PMID:8887319
- Ldb1: (TS23, RNA in situ) PMID:10431247
- Dgcr8: (TS28, RT-PCR) PMID:14614146; (TS17, RNA in situ) PMID:14614146; 1 more
- Mir496b: (TS25, RT-PCR) PMID:24614228; (TS27, RT-PCR) PMID:24614228; 2 more
- Snx3: (TS17, RNA in situ) PMID:20817026
- Ttyh1: (TS22, RNA in situ) PMID:20568244; (TS21, RNA in situ) PMID:15890332
- Mapk4: (TS22, RNA in situ) PMID:16973613; (TS24, RNA in situ) PMID:16973613; 1 more
- Stk36: (TS21, RNA in situ) PMID:10806483
- Shh: (TS20, RNA in situ) PMID:11493571; (TS20, RNA in situ) PMID:20436479; 16 more
- Lrrtm1: (TS18, RNA in situ) PMID:16860615
- Ndst4: (TS22, RT-PCR) PMID:12460940; (TS20, RT-PCR) PMID:12460940
- Mbd5: (TS23, knock-in reporter) PMID:25001218
- Dusp6: (TS19, RNA in situ) PMID:12128234; (TS17, RNA in situ) PMID:11960712; 2 more
- Utp6: (TS19, RNA in situ) PMID:24711647
- Usf1: (TS23, RNA in situ) PMID:21267068
- Rnf20: (TS24, immunohistochemistry) PMID:24553946; (TS22, immunohistochemistry) PMID:24553946; 4 more
- Phf14: (TS23, RNA in situ) PMID:21267068
- Helt: (TS20, RNA in situ) PMID:14764602
- Gpr161: (TS20, RNA in situ) PMID:23332756
- P2rx5: (TS19, immunohistochemistry) PMID:23271560
- Mtus2: (TS23, RNA in situ) PMID:21267068
- Rtn4r: (TS17, RT-PCR) PMID:14614146; (TS28, RT-PCR) PMID:14614146
- Lyn: (TS20, immunohistochemistry); (TS17, immunohistochemistry); 1 more
- Rpl11: (TS21, western) PMID:40577453
- Cxcr4: (TS20, immunohistochemistry) PMID:33414275
- Tead1: (TS22, immunohistochemistry) PMID:39557142
- Bmp2 (bone morphogenetic protein 2): (TS19, RNA in situ) PMID:9463347
- Gm3099: (TS23, RNA in situ) PMID:21267068
- Tgif2: (TS23, RNA in situ) PMID:15749073; (TS20, RNA in situ) PMID:15749073
- Tfap2c: (TS21, RNA in situ) PMID:12711551
- Ndrg1: (TS24, RNA in situ) PMID:15226823
- Ackr1: (TS20, immunohistochemistry) PMID:11444905
- Siah2: (TS25, RNA in situ) PMID:8404535; (TS28, RNA in situ) PMID:8404535
- Cacybp: (TS23, RNA in situ) PMID:21267068
- Elp1: (TS28, western) PMID:22922231
- Ldb2: (TS23, RNA in situ) PMID:10431247
- Dscam: (TS22, RNA in situ) PMID:12466854
- Robo4 (roundabout guidance receptor 4): (TS24, RNA in situ) PMID:15226823
- Mapt: (TS28, RT-PCR) PMID:35606145
- Smarcc1: (TS25, immunohistochemistry) PMID:26655900
- Efnb3: (TS24, RNA in situ) PMID:9484836
- Sema4d: (TS27, RNA in situ) PMID:14534257
- Gsdmd: (TS21, western) PMID:40577453
- Mir103-2: (TS20, RNA in situ) PMID:20558326; (TS17, RNA in situ) PMID:20558326
- Grn: (TS22, RNA in situ) PMID:12889069
- Mir130a: (TS17, RNA in situ) PMID:20558326
- Fzd5: (TS17, RNA in situ) PMID:11335128; (TS17, RNA in situ) PMID:18489003; 2 more
- Polr1a: (TS21, western) PMID:40577453
- Septin5: (TS17, immunohistochemistry) PMID:14614146; (TS17, RT-PCR) PMID:14614146; 2 more
- Il6st: (TS19, immunohistochemistry) PMID:17179859
- Nsun3: (TS17, RNA in situ) PMID:23816522
- Flnb: (TS23, western) PMID:17145501; (TS24, western) PMID:17145501
- Lrrc4: (TS17, RNA in situ) PMID:18848646
- Ctnna2: (TS17, immunohistochemistry) PMID:8575293
- Cbx4: (TS21, RNA in situ) PMID:16786585
- Cux1: (TS22, RNA in situ) PMID:21122108
- Mapre2: (TS23, RNA in situ) PMID:21267068
- Nop14: (TS23, RNA in situ) PMID:21267068
- Adamts1: (TS22, RNA in situ) PMID:12466854
- Xbp1: (TS22, RT-PCR) PMID:39747033; (TS20, RT-PCR) PMID:17890727; 1 more
- Foxa1: (TS22, RNA in situ) PMID:8187630; (TS17, RNA in situ) PMID:8187630; 3 more
- S1pr1 (sphingosine-1-phosphate receptor 1): (TS20, RNA in situ) PMID:18924241; (TS17, RNA in situ) PMID:18924241
- Gsx2: (TS19, RNA in situ) PMID:7619729; (TS20, RT-PCR) PMID:26138486
- Zfp157: (TS19, knock-in reporter) PMID:23315963; (TS20, knock-in reporter) PMID:23315963
- Gabra2: (TS26, western) PMID:12588844
- Pax6: (TS21, RNA in situ) PMID:10354469; (TS20, immunohistochemistry) PMID:16957084; 23 more
- Zbtb35: (TS17, RNA in situ) PMID:12163020
- Unk: (TS23, immunohistochemistry) PMID:25737280
- Klf15: (TS26, RNA in situ) PMID:15953540; (TS22, RNA in situ) PMID:15953540; 1 more
- Kcna1: (TS25, RNA in situ) PMID:9671659; (TS22, RNA in situ) PMID:9671659
- Ncapg2 (non-SMC condensin II complex, subunit G2): (TS20, RNA in situ) PMID:14729962; (TS23, RNA in situ) PMID:14729962
- Cntn2: (TS21, immunohistochemistry) PMID:8089271; (TS23, immunohistochemistry) PMID:8089271; 6 more
- Rspo3: (TS25, RNA in situ) PMID:17035101; (TS23, RNA in situ) PMID:17035101; 2 more
- Notch1: (TS17, immunohistochemistry) PMID:17685488; (TS22, immunohistochemistry) PMID:9315665; 2 more
- Nsun5 (NOL1/NOP2/Sun domain family, member 5): (TS17, RNA in situ) PMID:23816522
- Ephb3: (TS21, RNA in situ) PMID:8947026
- Ifrd1: (TS17, RNA in situ) PMID:9722946
- Nkx1-2: (TS18, RNA in situ) PMID:7669696
- Frrs1l: (TS20, knock-in reporter) PMID:27236917
- Cstb: (TS22, RNA in situ) PMID:12466854
- Mbnl2: (TS22, western) PMID:35606145; (TS27, western) PMID:35606145; 2 more
- Stac3: (TS28, RT-PCR) PMID:23818578
- Nrgn: (TS27, RNA in situ) PMID:20693275
- Dgcr6: (TS28, RT-PCR) PMID:14614146; (TS17, RT-PCR) PMID:14614146
- Gria3: (TS26, western) PMID:12588844
- Daam1: (TS20, RNA in situ) PMID:15533824; (TS22, RNA in situ) PMID:15533824; 1 more
- Bcl11a: (TS22, knock-in reporter) PMID:27453576; (TS20, knock-in reporter) PMID:27453576
- Mir125b-2: (TS27, northern) PMID:15845075; (TS28, northern) PMID:15845075
- Lmo3: (TS26, RNA in situ) PMID:1507224
- Rgmb: (TS17, RNA in situ) PMID:14678836
- Mpc1: (TS22, RT-PCR) PMID:39747033
- Rr562: (TS21, RNA in situ) PMID:11874916
- Krtap11-1: (TS22, RNA in situ) PMID:12466854
- Cirbp: (TS26, RT-PCR) PMID:38981622
- Cdon: (TS19, RNA in situ) PMID:10974670
- Ckap2l (cytoskeleton associated protein 2-like): (TS22, RNA in situ) PMID:20568244
- Prickle1: (TS20, RNA in situ) PMID:14516664
- Dtnb: (TS20, western) PMID:39760982
- Gna13: (TS17, RNA in situ) PMID:18924241
- Cldn8: (TS22, RNA in situ) PMID:12466854
- Pknox1: (TS22, RNA in situ) PMID:12466854
- Atf3: (TS22, RT-PCR) PMID:39747033
- Wasf1: (TS26, western) PMID:38981622
- Esco2: (TS22, RNA in situ) PMID:20568244
- Sf3b4 (splicing factor 3b, subunit 4): (TS20, RNA in situ) PMID:31900962; (TS17, RNA in situ) PMID:31900962; 1 more
- Otx2: (TS26, RNA in situ) PMID:8951061; (TS17, immunohistochemistry) PMID:12915318; 10 more
- Ctnna1: (TS21, RNA in situ) PMID:15890332
- Hs6st3: (TS20, RT-PCR) PMID:12460940; (TS22, RT-PCR) PMID:12460940
- Wnt3: (TS17, RNA in situ) PMID:2001840
- Tle1: (TS21, RNA in situ) PMID:16002402
- Zic5: (TS17, RNA in situ) PMID:15736266; (TS20, RNA in situ) PMID:15736266
- Map2: (TS28, immunohistochemistry) PMID:11329183; (TS24, immunohistochemistry) PMID:11329183; 2 more
- Lrfn3: (TS17, RNA in situ) PMID:18848646
- Slc17a7: (TS21, RNA in situ) PMID:17651422; (TS19, western) PMID:26443267
- Stac2: (TS28, RT-PCR) PMID:23818578
- Lamc3 (laminin gamma 3): (TS26, RT-PCR) PMID:23472759; (TS22, RT-PCR) PMID:23472759; 3 more
- Il10rb: (TS22, RNA in situ) PMID:12466854
- Ccz1: (TS23, RNA in situ) PMID:21267068
- Rlim: (TS23, RNA in situ) PMID:10431247
- Cend1: (TS23, RNA in situ) PMID:21267068
- Fzd9: (TS20, RNA in situ) PMID:11335128; (TS22, RNA in situ) PMID:11335128
- Rian: (TS23, RNA in situ) PMID:21855964; (TS23, RNA in situ) PMID:21305344
- Pip4k2c: (TS28, RNA in situ) PMID:15018809
- Phc2: (TS25, RNA in situ) PMID:15580621; (TS23, RNA in situ) PMID:15580621
- Snta1 (syntrophin, acidic 1): (TS20, western) PMID:39760982
- Rnd2: (TS23, RT-PCR) PMID:29659809
- Wasf2: (TS26, western) PMID:38981622
- Kndc1: (TS22, RNA in situ) PMID:16099729
- Ezh2: (TS22, RNA in situ) PMID:21122108
- Tfap2b: (TS25, RT-PCR) PMID:36497119
- Amer2: (TS21, RNA in situ) PMID:20503382
- Ndst1: (TS20, RT-PCR) PMID:12460940; (TS22, RT-PCR) PMID:12460940
- Calb1 (calbindin 1): (TS23, immunohistochemistry) PMID:29659809; (TS20, immunohistochemistry) PMID:16957084
- Ago1: (TS19, RNA in situ) PMID:16036130; (TS22, RNA in situ) PMID:16036130
- Ccdc88a: (TS19, RNA in situ) PMID:15882442
- Pip5k1c: (TS28, RNA in situ) PMID:15018809
- Rara: (TS22, RNA in situ) PMID:29305158
- Igf1r: (TS21, RT-PCR) PMID:27224923
- Tfap2d: (TS21, RNA in situ) PMID:12711551; (TS20, RNA in situ) PMID:14572467; 2 more
- Txnrd2: (TS17, RT-PCR) PMID:14614146; (TS28, RT-PCR) PMID:14614146
- Kif21b: (TS23, RNA in situ) PMID:21267068
- Cenpm: (TS22, RNA in situ) PMID:20568244
- Hdac2: (TS21, RNA in situ) PMID:20979029; (TS19, RNA in situ) PMID:20979029
- Mir125a (microRNA 125a): (TS27, northern) PMID:15845075; (TS28, northern) PMID:15845075
- Scgn (secretagogin, EF-hand calcium binding protein): (TS27, western) PMID:20529129; (TS24, immunohistochemistry) PMID:28449024; 4 more
- Plagl1 (pleiomorphic adenoma gene-like 1): (TS21, RNA in situ) PMID:15890332
- Slc1a2: (TS27, RNA in situ) PMID:8601800; (TS28, RNA in situ) PMID:8601800
- Gipc2: (TS28, western) PMID:10318831
- Mrap: (TS24, RNA in situ) PMID:12036298
- Wls: (TS21, RNA in situ) PMID:20549736; (TS22, RNA in situ) PMID:20549736; 1 more
- Emx2: (TS20, RT-PCR) PMID:26138486; (TS17, RNA in situ) PMID:8575293; 4 more
- Ncs1: (TS28, western) PMID:9030700
- Slc25a1: (TS28, RT-PCR) PMID:14614146; (TS17, RT-PCR) PMID:14614146
- Mir15b: (TS20, RT-PCR) PMID:25344561; (TS23, RT-PCR) PMID:25344561; 1 more
- Otud6b: (TS20, knock-in reporter) PMID:28343629
- Anapc2: (TS24, RNA in situ) PMID:15226823
- Igfbp4: (TS21, RT-PCR) PMID:27224923
- S1pr3: (TS19, RNA in situ) PMID:18924241; (TS20, RNA in situ) PMID:18924241
- Tgfbr2: (TS21, RT-PCR) PMID:27224923
- Nrip1: (TS22, RNA in situ) PMID:12466854
- Gria1: (TS19, western) PMID:26443267; (TS26, western) PMID:12588844
- Cadm3: (TS23, RNA in situ) PMID:15939374
- 4930555G01Rik: (TS23, RNA in situ) PMID:21267068
- Utp23: (TS21, RT-PCR) PMID:40577453
- Sdc1: (TS17, immunohistochemistry) PMID:12761845
- Neurod1: (TS20, RNA in situ) PMID:9000438; (TS24, RNA in situ) PMID:15226823
- Zdhhc8: (TS28, RT-PCR) PMID:14614146; (TS17, RT-PCR) PMID:14614146; 1 more
- Phf21b: (TS23, RT-PCR) PMID:32820037; (TS20, RT-PCR) PMID:32820037; 6 more
- Apcdd1: (TS19, RNA in situ) PMID:15465500; (TS21, RNA in situ) PMID:15465500
- Foxo4 (forkhead box O4): (TS21, RT-PCR) PMID:27224923
- Pcbp3: (TS22, RNA in situ) PMID:12466854
- Cdkn1a: (TS21, RT-PCR) PMID:40577453; (TS21, RT-PCR) PMID:27224923; 2 more
- Cxcr2: (TS21, immunohistochemistry) PMID:11444905; (TS20, immunohistochemistry) PMID:11444905
- Drd1: (TS23, RT-PCR) PMID:29659809
- Chac1: (TS22, RT-PCR) PMID:39747033; (TS23, western) PMID:22445366
- Hmgn1: (TS22, RNA in situ) PMID:12466854
- Gabra4: (TS28, RT-PCR) PMID:10078620
- Kif2c: (TS20, knock-in reporter) PMID:24194600; (TS23, RNA in situ) PMID:21267068
- Spred2: (TS17, knock-in reporter) PMID:20882678
- Nr5a1: (TS19, RNA in situ) PMID:8058073
- Syngr3: (TS20, RNA in situ) PMID:15939374; (TS23, RNA in situ) PMID:15939374
- Sall4: (TS19, knock-in reporter) PMID:18781635
- Prelid2: (TS23, RNA in situ) PMID:19847657; (TS21, RNA in situ) PMID:19847657
- Bcl2: (TS20, immunohistochemistry) PMID:8030757
- Foxo3: (TS21, RT-PCR) PMID:27224923
- Ncam2: (TS22, RNA in situ) PMID:12466854
- Rnf7: (TS27, knock-in reporter) PMID:30269386; (TS28, knock-in reporter) PMID:30269386; 1 more
- Atp5pf: (TS22, RNA in situ) PMID:12466854
- Nbn: (TS17, RNA in situ) PMID:10915761
